# ovarian hyperstimulation syndrome

Organism: Mus musculus
Source: Alliance of Genome Resources disease annotations
Evidence codes: IEA electronic annotation; TAS traceable author statement

An ovarian disease that is characterized by cystic enlargement of the ovaries and a fluid shift from the intravascular to the third space and has symptom abdominal pain, has symptom nausea and has symptom vomiting. This disease is an iatrogenic complication of assisted reproduction technology.

Associated genes (9):
- Kdr (kinase insert domain protein receptor): marker via orthology, IEA based on Kdr (Rno)
- Tfpi (tissue factor pathway inhibitor): marker via orthology, IEA based on TFPI (Hsa)
- F3 (coagulation factor III, tissue factor): marker via orthology, IEA based on F3 (Hsa)
- Fshr (follicle stimulating hormone receptor): implicated via orthology, IEA based on FSHR (Hsa)
- Nr1h3 (nuclear receptor subfamily 1, group H, member 3): implicated, TAS (Nr1h3<tm1Djm>) PMID:19325005
- Vegfa (vascular endothelial growth factor A): implicated via orthology, IEA based on Vegfa (Rno)
- Serpinf1 (serine (or cysteine) peptidase inhibitor, clade F, member 1): implicated via orthology, IEA based on SERPINF1 (Hsa)
- Drd2 (dopamine receptor D2): implicated via orthology, IEA based on Drd2 (Rno)
- Il6 (interleukin 6): marker via orthology, IEA based on IL6 (Hsa)

Identifier: DOID:5425
Synonyms: OHSS; ovarian hyperstimulation syndrome, familial gestational spontaneous; ovarian hyperstimulation syndromes; ovarian response to FSH stimulation; secondary Meig's syndrome
Parent terms: is a ovarian disease; is a syndrome
